DENND10 (Homo sapiens): relations recorded in curated interaction databases

DENND10 interacts with ADIPOR1 (IntAct/BioGRID) [PMID 28514442, 33961781]; ALDH2 (IntAct) [PMID 16169070]; APEX1 (BioGRID) [PMID 28986522]; CAPZB (BioGRID) [PMID 35271311]; CCDC22 (IntAct/BioGRID) [PMID 26496610, 28514442, 33961781, 35271311, 37172566]; CCDC93 (IntAct/BioGRID) [PMID 26496610, 28514442, 33961781, 35271311, 37172566]; CNKSR3 (BioGRID) [PMID 33961781]; COMMD1 (IntAct/BioGRID) [PMID 28514442, 33961781, 35271311, 37172566]; COMMD10 (IntAct/BioGRID) [PMID 28514442, 33961781]; COMMD2 (IntAct/BioGRID) [PMID 28514442, 33961781, 35271311]; COMMD3 (IntAct/BioGRID) [PMID 26186194, 28514442, 30833792, 33961781, 37172566]; COMMD4 (IntAct/BioGRID) [PMID 26186194, 28514442, 33961781, 35271311]; COMMD5 (IntAct/BioGRID) [PMID 28514442, 33961781]; COMMD6 (IntAct/BioGRID) [PMID 28514442, 33961781, 35271311, 37172566]; COMMD7 (IntAct/BioGRID) [PMID 28514442, 33961781, 37172566]; COMMD8 (IntAct/BioGRID) [PMID 28514442, 33961781]; COMMD9 (IntAct/BioGRID) [PMID 28514442, 33961781, 37172566]; DENND10P1 (IntAct/BioGRID) [PMID 28514442, 33961781]; INSYN1 (BioGRID) [PMID 33961781]; KBTBD7 (IntAct/BioGRID) [PMID 26496610]; NMT2 (IntAct/BioGRID) [PMID 28514442]; ODAD1 (BioGRID) [PMID 33961781]; OR13G1 (BioGRID) [PMID 33961781]; PGAM2 (BioGRID) [PMID 33961781]; RNF168 (IntAct/BioGRID) [PMID 26496610].
DENND10 interacts with STMN2 (BioGRID) [PMID 33961781]; TMEM256 (IntAct) [PMID 16169070]; TRIM67 (BioGRID) [PMID 36215168]; VPS26C (IntAct/BioGRID) [PMID 28514442, 33961781, 37172566]; VPS29 (IntAct/BioGRID) [PMID 28514442, 33961781, 35271311, 37172566]; VPS35L (IntAct/BioGRID) [PMID 28514442, 33961781, 37172566]; ZBTB47 (BioGRID) [PMID 33961781].
DENND10 is in a complex with CCDC22 (IntAct) [PMID 14681455, 15799966, 28544880, 34943955]; CCDC93 (IntAct) [PMID 14681455, 15799966, 28544880, 34943955]; COMMD1 (IntAct) [PMID 14681455, 15799966, 28544880, 34943955]; COMMD10 (IntAct) [PMID 14681455, 15799966, 28544880, 34943955]; COMMD2 (IntAct) [PMID 14681455, 15799966, 28544880, 34943955]; COMMD3 (IntAct) [PMID 14681455, 15799966, 28544880, 34943955]; COMMD4 (IntAct) [PMID 14681455, 15799966, 28544880, 34943955]; COMMD5 (IntAct) [PMID 14681455, 15799966, 28544880, 34943955]; COMMD6 (IntAct) [PMID 14681455, 15799966, 28544880, 34943955]; COMMD7 (IntAct) [PMID 14681455, 15799966, 28544880, 34943955]; COMMD8 (IntAct) [PMID 14681455, 15799966, 28544880, 34943955]; COMMD9 (IntAct) [PMID 14681455, 15799966, 28544880, 34943955]; VPS26C (IntAct) [PMID 14681455, 15799966, 28544880, 34943955]; VPS29 (IntAct) [PMID 14681455, 15799966, 28544880, 34943955]; VPS35L (IntAct) [PMID 14681455, 15799966, 28544880, 34943955].